Organism: Dictyostelium discoideum
Source: Gene Ontology annotations
Aspect: molecular function
Evidence codes: IBA biological aspect of ancestor; IEA electronic annotation

Genes annotated directly (1):
- DDB_G0270558 (hypothetical protein): enables, IEA; IBA

GO term: [acyl-carrier-protein] S-malonyltransferase activity
Catalysis of the reaction: malonyl-CoA + [acyl-carrier protein] = CoA + malonyl-[acyl-carrier protein].
Identifier: GO:0004314
Synonyms: [acyl-carrier protein] S-malonyltransferase activity; ACP S-malonyltransferase activity
Parent terms: is a S-malonyltransferase activity
